Organism: Sus scrofa
Source: Gene Ontology annotations
Aspect: biological process
Evidence codes: IEA electronic annotation

Genes annotated directly: involved in, IEA (4):
EMILIN1, POPDC1, RGCC, SMAD4

GO term: positive regulation of extracellular matrix assembly
Any process that activates or increases the frequency, rate or extent of extracellular matrix assembly.
Identifier: GO:1901203
Synonyms: up regulation of extracellular matrix assembly; up-regulation of extracellular matrix assembly; upregulation of extracellular matrix assembly
Parent terms: is a positive regulation of cellular component biogenesis; is a regulation of extracellular matrix assembly; is a positive regulation of extracellular matrix organization
Regulates: positively regulates extracellular matrix assembly
